Gene set: Nail-Patella Syndrome
Species: Homo sapiens
Database: Harmonizome dataset DisGeNET Gene-Disease Associations
Description: OMIM mapping confirmed by DO. [SN]. (Human Disease Ontology, DOID_9467)
Link: https://www.disgenet.org/browser/0/1/0/C0027341
Set type: disease
Association: gene-disease associations curated from genetic association studies
Measurement: genetic association by data aggregation from genome-wide association and other genetic association studies

Genes (37):
IL18, LDB1, NPS, ADAMTS2, AK1, MTTP, MCIDAS, CSF2, ASS1, REM1, MAPT, IL18R1, COL5A1, IL15, PAX2, CASP3, LMX1B, NXF1, HCRT, NPSR1, SEC14L2, TNF, GHRHR, EBI3, APOE,
NR5A1, LAMC2, CD2AP, PDLIM5, MAPK8, USO1, FLNB, SMOC1, PAEP, MEFV, ABL1, GSN
